# inorganic anion transport

Organism: Canis lupus familiaris
Source: Gene Ontology annotations
Aspect: biological process
Evidence codes: IEA electronic annotation

The directed movement of inorganic anions into, out of or within a cell, or between cells, by means of some agent such as a transporter or pore. Inorganic anions are atoms or small molecules with a negative charge which do not contain carbon in covalent linkage.

Genes annotated directly (3):
- MFSD8 (major facilitator superfamily domain containing 8): involved in, IEA
- SLC25A14 (solute carrier family 25 member 14): involved in, IEA
- SLC26A11 (solute carrier family 26 member 11): involved in, IEA

Further genes annotated to more specific terms (123):
- A0A8I3MPJ5
- A0A8I3MSY7
- A0A8I3NF18
- A0A8I3NY67
- A0A8I3PBG7
- A0A8I3PIM9
- A0A8I3Q383
- A0A8I3S379
- A0A8I3S9X7
- ANKH (ANKH inorganic pyrophosphate transport regulator)
- ANO1 (anoctamin 1)
- ANO2 (anoctamin 2)
- ANO3 (anoctamin 3)
- ANO4 (anoctamin 4)
- ANO5 (anoctamin 5)
- ANO6 (anoctamin 6)
- ANO7 (anoctamin 7)
- ANO8 (anoctamin 8)
- ANO9 (anoctamin 9)
- BEST1 (bestrophin 1)
- BEST2 (bestrophin 2)
- BEST3 (bestrophin 3)
- BEST4 (bestrophin 4)
- BSND (barttin CLCNK type accessory subunit beta)
- CELSR3 (cadherin EGF LAG seven-pass G-type receptor 3)
- CFTR (CF transmembrane conductance regulator)
- CLCA1 (chloride channel accessory 1)
- CLCA2 (chloride channel accessory 2)
- CLCA4 (chloride channel accessory 4)
- CLCC1 (chloride channel CLIC like 1)
- CLCN1 (chloride voltage-gated channel 1)
- CLCN2 (chloride voltage-gated channel 2)
- CLCN3 (chloride voltage-gated channel 3)
- CLCN4 (chloride voltage-gated channel 4)
- CLCN5 (chloride voltage-gated channel 5)
- CLCN6 (chloride voltage-gated channel 6)
- CLCN7 (chloride voltage-gated channel 7)
- CLCNK (chloride voltage-gated channel K)
- CLIC2 (chloride intracellular channel 2)
- CLIC3 (chloride intracellular channel 3)
- CLIC4 (chloride intracellular channel 4)
- CLIC6 (chloride intracellular channel 6)
- CLNS1A (chloride nucleotide-sensitive channel 1A)
- ENPP1 (ectonucleotide pyrophosphatase/phosphodiesterase 1)
- GABRA1 (gamma-aminobutyric acid type A receptor subunit alpha1)
- GABRA2 (gamma-aminobutyric acid type A receptor subunit alpha2)
- GABRA3 (gamma-aminobutyric acid type A receptor subunit alpha3)
- GABRA4 (gamma-aminobutyric acid type A receptor subunit alpha4)
- GABRA5 (gamma-aminobutyric acid type A receptor subunit alpha5)
- GABRA6 (gamma-aminobutyric acid type A receptor subunit alpha6)
- GABRB1 (gamma-aminobutyric acid type A receptor subunit beta1)
- GABRB2 (gamma-aminobutyric acid type A receptor subunit beta2)
- GABRB3 (gamma-aminobutyric acid type A receptor subunit beta3)
- GABRD (gamma-aminobutyric acid type A receptor subunit delta)
- GABRE (gamma-aminobutyric acid type A receptor subunit epsilon)
- GABRG1 (gamma-aminobutyric acid type A receptor subunit gamma1)
- GABRG2 (gamma-aminobutyric acid type A receptor subunit gamma2)
- GABRG3 (gamma-aminobutyric acid type A receptor subunit gamma3)
- GABRP (gamma-aminobutyric acid type A receptor subunit pi)
- GABRQ (gamma-aminobutyric acid type A receptor subunit theta)
- GLRA1 (glycine receptor alpha 1)
- GLRA2 (glycine receptor alpha 2)
- GLRA3 (glycine receptor alpha 3)
- GLRA4 (glycine receptor alpha 4)
- GLRB (glycine receptor beta)
- KCNQ1 (potassium voltage-gated channel subfamily Q member 1)
- LOC119870527 (chloride intracellular channel protein 1)
- LRRC8A (leucine rich repeat containing 8 VRAC subunit A)
- OSTM1 (osteoclastogenesis associated transmembrane protein 1)
- P2RX5 (purinergic receptor P2X 5)
- RACGAP1 (Rac GTPase activating protein 1)
- SLC12A1 (solute carrier family 12 member 1)
- SLC12A2 (solute carrier family 12 member 2)
- SLC12A3 (solute carrier family 12 member 3)
- SLC12A4 (solute carrier family 12 member 4)
- SLC12A5 (solute carrier family 12 member 5)
- SLC12A6 (solute carrier family 12 member 6)
- SLC12A7 (solute carrier family 12 member 7)
- SLC12A8 (solute carrier family 12 member 8)
- SLC12A9 (solute carrier family 12 member 9)
- SLC13A1 (solute carrier family 13 member 1)
- SLC17A1 (solute carrier family 17 member 1)
- SLC17A4 (solute carrier family 17 member 4)
- SLC1A1 (solute carrier family 1 member 1)
- SLC1A4 (solute carrier family 1 member 4)
- SLC20A1 (solute carrier family 20 member 1)
- SLC20A2 (solute carrier family 20 member 2)
- SLC25A10 (solute carrier family 25 member 10)
- SLC25A27 (solute carrier family 25 member 27)
- SLC25A3 (solute carrier family 25 member 3)
- SLC26A1 (solute carrier family 26 member 1)
- SLC26A10 (solute carrier family 26 member 10)
- SLC26A2 (solute carrier family 26 member 2)
- SLC26A3 (solute carrier family 26 member 3)
- SLC26A4 (solute carrier family 26 member 4)
- SLC26A5 (solute carrier family 26 member 5)
- SLC26A7 (solute carrier family 26 member 7)
- SLC26A8 (solute carrier family 26 member 8)
- SLC26A9 (solute carrier family 26 member 9)
- SLC34A1 (solute carrier family 34 member 1)
- SLC34A2 (solute carrier family 34 member 2)
- SLC34A3 (solute carrier family 34 member 3)
- SLC37A1 (solute carrier family 37 member 1)
- SLC37A2 (solute carrier family 37 member 2)
- SLC37A4 (solute carrier family 37 member 4)
- SLC4A11 (solute carrier family 4 member 11)
- SLC4A2 (solute carrier family 4 member 2)
- SLC4A3 (solute carrier family 4 member 3)
- SLC4A8 (solute carrier family 4 member 8)
- SLC4A9 (solute carrier family 4 member 9)
- SLC5A5 (solute carrier family 5 member 5)
- SLC5A8 (solute carrier family 5 member 8)
- SLC61A1 (solute carrier family 61 member 1)
- SLC6A1 (solute carrier family 6 member 1)
- SLC6A14 (solute carrier family 6 member 14)
- SLC6A2 (solute carrier family 6 member 2)
- TMC4 (transmembrane channel like 4)
- TTYH1 (tweety family member 1)
- TTYH2 (tweety family member 2)
- TTYH3 (tweety family member 3)
- UCP2 (uncoupling protein 2)
- VDR (vitamin D receptor)
- XPR1 (xenotropic and polytropic retrovirus receptor 1)

Identifier: GO:0015698
Parent terms: is a transport
Child terms with annotated genes: phosphate ion transport (17); chloride transport (99); molybdate ion transport (1); iodide transport (5); thiosulfate transport (1); inorganic diphosphate transport (1); borate transport (1); inorganic anion import across plasma membrane (1); nitrate import (3); sulfate transmembrane transport (15)
